microRNA set: negative regulation of monooxygenase activity (GO:0032769)
Species: Homo sapiens
Database: miEAA, GO Annotations indirect mature

microRNAs (4):
hsa-miR-7-5p hsa-miR-153-3p hsa-miR-34b-3p hsa-miR-34c-5p
